Organism: Sus scrofa
Source: Gene Ontology annotations
Aspect: biological process
Evidence codes: IEA electronic annotation

Genes annotated directly (1):
- TNFRSF1B (TNF receptor superfamily member 1B): involved in, IEA

Further genes annotated to more specific terms (3):
WNT1 FZD1 CTNNB1

GO term: glial cell-neuron signaling
Cell-cell signaling that mediates the transfer of information from a glial cell to a neuron. This signaling has been shown to be mediated by various molecules, depending on which glial cells release them, and in which tissues the signaling occurs, e.g. microglial cell-derived nerve growth factor (NGF) in the retina, or microglial cell-derived superoxide ions in the cerebellum.
Identifier: GO:0150098
Synonyms: glia-neuron signaling; glia-neuron signalling; glia-neurone signaling; glia-neurone signalling; glial cell- neuron signalling; glial cell-neurone signalling
Parent terms: is a cell-cell signaling
Child terms with annotated genes: astrocyte-dopaminergic neuron signaling (3)
